Organism: Caenorhabditis elegans
Source: Alliance of Genome Resources disease annotations
Evidence codes: IEA electronic annotation

Associated genes (2):
- cyd-1 (G1/S-specific cyclin-D): marker via orthology, IEA based on CCND3 (Hsa)
- cyp-44A1 (putative cytochrome P450 CYP44): marker via orthology, IEA based on CYP24A1 (Hsa)

Disease: ovary adenocarcinoma
An ovarian carcinoma that derives from epithelial cells of glandular origin.
Identifier: DOID:3713
Synonyms: adenocarcinoma of the ovary; ovarian adenoacanthoma; ovarian adenocarcinoma
Parent terms: is a adenocarcinoma; is a ovarian carcinoma
